Transcription factor: ZNF416 (zinc finger protein 416)
Species: Homo sapiens
Database: DoRothEA, low-confidence levels D and E
Confidence scale: A (highest, curated) to E (lowest, predicted from motifs or co-expression)

Confidence E, positive mode of regulation (139):
- AAR2 (AAR2 splicing factor)
- ABRAXAS2 (abraxas 2, BRISC complex subunit)
- ABT1 (activator of basal transcription 1)
- ADO (2-aminoethanethiol dioxygenase)
- ARL2BP (ARF like GTPase 2 binding protein)
- ASB8 (ankyrin repeat and SOCS box containing 8)
- ASF1A (anti-silencing function 1A histone chaperone)
- ATMIN (ATM interactor)
- BBS12 (Bardet-Biedl syndrome 12)
- BRAP (BRCA1 associated protein)
- BRF2 (BRF2 general transcription factor IIIB subunit)
- C3orf38 (chromosome 3 open reading frame 38)
- C6orf47 (chromosome 6 open reading frame 47)
- CDKN2AIP (CDKN2A interacting protein)
- CENPBD1P (CENPB DNA-binding domain containing 1, pseudogene)
- CHAMP1 (chromosome alignment maintaining phosphoprotein 1)
- CLP1 (cleavage factor polyribonucleotide kinase subunit 1)
- COA7 (cytochrome c oxidase assembly factor 7)
- CSTF1 (cleavage stimulation factor subunit 1)
- CSTF2T (cleavage stimulation factor subunit 2 tau variant)
- CTR9 (CTR9 component of Paf1/RNA polymerase II complex)
- DBR1 (debranching RNA lariats 1)
- DDX20 (DEAD-box helicase 20)
- DDX28 (DEAD-box helicase 28)
- EID2 (EP300 interacting inhibitor of differentiation 2)
- EIF4G2 (eukaryotic translation initiation factor 4 gamma 2)
- FANCF (FA complementation group F)
- FASTKD5 (FASTK mitochondrial RNA regulator 5)
- FBXO28 (F-box protein 28)
- GCC1 (GRIP and coiled-coil domain containing 1)
- GPATCH3 (G-patch domain containing 3)
- GSPT2 (G1 to S phase transition 2)
- GTF3C4 (general transcription factor IIIC subunit 4)
- HPS6 (HPS6 biogenesis of lysosomal organelles complex 2 subunit 3)
- HTATSF1 (HIV-1 Tat specific factor 1)
- HYLS1 (HYLS1 centriolar and ciliogenesis associated)
- IFT70B (intraflagellar transport 70B)
- INTS12 (integrator complex subunit 12)
- KAT5 (lysine acetyltransferase 5)
- KBTBD4 (kelch repeat and BTB domain containing 4)
- KDM4A (lysine demethylase 4A)
- KIFBP (kinesin family binding protein)
- KLHL11 (kelch like family member 11)
- KTI12 (KTI12 chromatin associated homolog)
- LCMT2 (leucine carboxyl methyltransferase 2)
- MAD2L1BP (MAD2L1 binding protein)
- MAP10 (microtubule associated protein 10)
- MED18 (mediator complex subunit 18)
- MFAP1 (microfibril associated protein 1)
- MIEF1 (mitochondrial elongation factor 1)
- MOCS3 (molybdenum cofactor synthesis 3)
- MRFAP1L1 (Morf4 family associated protein 1 like 1)
- MRM2 (mitochondrial rRNA methyltransferase 2)
- NCOA4 (nuclear receptor coactivator 4)
- NCOA5 (nuclear receptor coactivator 5)
- NIF3L1 (NGG1 interacting factor 3 like 1)
- NSMCE3 (NSE3 component of SMC5/6 complex)
- PALB2 (partner and localizer of BRCA2)
- PARS2 (prolyl-tRNA synthetase 2, mitochondrial)
- PDCD6IP (programmed cell death 6 interacting protein)
- PEX12 (peroxisomal biogenesis factor 12)
- PHAX (phosphorylated adaptor for RNA export)
- POLR1B (RNA polymerase I subunit B)
- POLR2D (RNA polymerase II subunit D)
- PPP1R3D (protein phosphatase 1 regulatory subunit 3D)
- PPP1R8 (protein phosphatase 1 regulatory subunit 8)
- PRPF6 (pre-mRNA processing factor 6)
- QNG1 (Q-nucleotide N-glycosylase 1)
- RAB5B (RAB5B, member RAS oncogene family)
- RAE1 (ribonucleic acid export 1)
- RAMAC (RNA guanine-7 methyltransferase activating subunit)
- RIOK2 (RIO kinase 2)
- RIOX1 (ribosomal oxygenase 1)
- RNF20 (ring finger protein 20)
- RNF40 (ring finger protein 40)
- RPL7L1 (ribosomal protein L7 like 1)
- RPP38 (ribonuclease P/MRP subunit p38)
- RPUSD2 (RNA pseudouridine synthase domain containing 2)
- RTL6 (retrotransposon Gag like 6)
- SDAD1 (SDA1 domain containing 1)
- SMG8 (SMG8 nonsense mediated mRNA decay factor)
- SRRD (SRR1 domain containing)
- TAX1BP1 (Tax1 binding protein 1)
- TBCC (tubulin folding cofactor C)
- TFIP11 (tuftelin interacting protein 11)
- THAP11 (THAP domain containing 11)
- TIGD6 (tigger transposable element derived 6)
- TMEM186 (transmembrane protein 186)
- TRIM32 (tripartite motif containing 32)
- TRMT10C (tRNA methyltransferase 10C, mitochondrial RNase P subunit)
- TRMT5 (tRNA methyltransferase 5)
- TSFM (Ts translation elongation factor, mitochondrial)
- TWNK (twinkle mtDNA helicase)
- TYW2 (tRNA wybutosine-synthesizing protein 2)
- UMPS (uridine monophosphate synthetase)
- USP27X (ubiquitin specific peptidase 27 X-linked)
- UTP3 (UTP3 small subunit processome component)
- VMA12 (vacuolar ATPase assembly factor VMA12)
- WDCP (WD repeat and coiled coil containing)
- WDR53 (WD repeat domain 53)
- YTHDF2 (YTH N6-methyladenosine RNA binding protein F2)
- ZBTB6 (zinc finger and BTB domain containing 6)
- ZC3HC1 (zinc finger C3HC-type containing 1)
- ZFP3 (ZFP3 zinc finger protein)
- ZIK1 (zinc finger protein interacting with K protein 1)
- ZKSCAN2 (zinc finger with KRAB and SCAN domains 2)
- ZKSCAN5 (zinc finger with KRAB and SCAN domains 5)
- ZNF134 (zinc finger protein 134)
- ZNF14 (zinc finger protein 14)
- ZNF16 (zinc finger protein 16)
- ZNF174 (zinc finger protein 174)
- ZNF180 (zinc finger protein 180)
- ZNF2 (zinc finger protein 2)
- ZNF200 (zinc finger protein 200)
- ZNF230 (zinc finger protein 230)
- ZNF256 (zinc finger protein 256)
- ZNF287 (zinc finger protein 287)
- ZNF304 (zinc finger protein 304)
- ZNF319 (zinc finger protein 319)
- ZNF329 (zinc finger protein 329)
- ZNF350 (zinc finger protein 350)
- ZNF398 (zinc finger protein 398)
- ZNF45 (zinc finger protein 45)
- ZNF543 (zinc finger protein 543)
- ZNF555 (zinc finger protein 555)
- ZNF57 (zinc finger protein 57)
- ZNF574 (zinc finger protein 574)
- ZNF613 (zinc finger protein 613)
- ZNF627 (zinc finger protein 627)
- ZNF658 (zinc finger protein 658)
- ZNF671 (zinc finger protein 671)
- ZNF689 (zinc finger protein 689)
- ZNF747 (zinc finger protein 747)
- ZNF773 (zinc finger protein 773)
- ZNF777 (zinc finger protein 777)
- ZNF786 (zinc finger protein 786)
- ZNF79 (zinc finger protein 79)
- ZNF845 (zinc finger protein 845)
- ZSCAN12 (zinc finger and SCAN domain containing 12)
